L-leucine biosynthetic process
Escherichia coli K-12, Gene Ontology annotations

The chemical reactions and pathways resulting in the formation of L-leucine, 2-amino-4-methylpentanoic acid.

Identifier: GO:0009098
Synonyms: L-leucine anabolism; L-leucine biosynthesis; L-leucine formation; L-leucine synthesis
Parent terms: is a L-leucine metabolic process; is a pyruvate family amino acid biosynthetic process; is a branched-chain amino acid biosynthetic process
Aspect: biological process
Evidence codes: IBA biological aspect of ancestor; IDA direct assay; IEA electronic annotation; IMP mutant phenotype; NAS non-traceable author statement

Genes annotated directly (8):
- ilvE (branched-chain-amino-acid aminotransferase): acts upstream of or within, IDA PMID:378964 | involved in, IBA; IEA
- leuA (2-isopropylmalate synthase): acts upstream of or within, IMP PMID:4570778 | involved in, IEA; IBA
- leuB (3-isopropylmalate dehydrogenase): acts upstream of or within, IMP PMID:4570778; IDA PMID:9003442 | involved in, IEA; IBA
- leuC (3-isopropylmalate dehydratase subunit LeuC): acts upstream of or within, IMP PMID:4570778 | involved in, NAS PMID:4587614; IEA
- leuD (3-isopropylmalate dehydratase subunit LeuD): acts upstream of or within, IMP PMID:4570778 | involved in, NAS PMID:4587614; IEA; IBA
- leuL (leu operon leader peptide): involved in, IEA
- mhpE (4-hydroxy-2-oxovalerate aldolase): involved in, IBA
- tyrB (tyrosine aminotransferase): acts upstream of or within, IMP PMID:361681

Complexes and other annotated entities (1):
- 3-isopropylmalate dehydratase complex: involved in, NAS PMID:4587614
